microRNA set: GO0045786 negative regulation of cell cycle
Species: Mus musculus
Database: miEAA, miRWalk GO mature

microRNAs (25):
mmu-mir-137, mmu-miR-181b-5p, mmu-miR-541-5p, mmu-miR-106b-5p, mmu-miR-17-5p, mmu-miR-301b-3p, mmu-miR-101a-3p, mmu-miR-195a-5p, mmu-miR-449a-5p, mmu-miR-199a-3p, mmu-miR-503-5p, mmu-miR-19b-3p, mmu-miR-181a-5p, mmu-miR-326-3p, mmu-miR-15a-5p, mmu-let-7b-5p, mmu-miR-335-5p, mmu-miR-124-3p, mmu-miR-34b-5p, mmu-miR-31-5p, mmu-miR-9-5p, mmu-miR-30a-5p, mmu-miR-20a-5p, mmu-miR-483-3p, mmu-miR-223-3p
